# cullin family protein binding

Organism: Aspergillus nidulans FGSC A4
Source: Gene Ontology annotations
Aspect: molecular function
Evidence codes: IBA biological aspect of ancestor; IEA electronic annotation

Binding to a member of the cullin family, hydrophobic proteins that act as scaffolds for ubiquitin ligases (E3).

Genes annotated directly (4):
- ANIA_08844 (SCF ubiquitin ligase complex subunit rbxA): enables, IBA
- ANIA_10394 (anaphase promoting complex subunit 11): enables, IBA; IEA
- skpA (SCF ubiquitin ligase subunit skpA): enables, IBA
- dcn1: enables, IBA

Identifier: GO:0097602
Parent terms: is a protein binding
